UBXN11 (Homo sapiens): relations recorded in MSigDB transcription factor motif sets

UBXN11 has its expression controlled by PCBP1; YY1.